# SETDB2

Organism: Homo sapiens
Source: Enrichr library BioPlex 2017
Set type: proteins that physically interact with the named protein or belong to its complex
Resource: http://bioplex.hms.harvard.edu/

Genes (10):
SENP7 DUSP14 SELENBP1 ARL14EP ZNF445 DHX16 DSG4 LRRC15 LYG2 HEPHL1
